GO term: ITP diphosphatase activity
Species: Canis lupus familiaris
Database: Gene Ontology annotations
Description: Catalysis of the reaction: ITP + H2O = IMP + H+ + diphosphate.
Identifier: GO:0036220
Synonyms: inosine-5'-triphosphate pyrophosphohydrolase activity; ITP pyrophosphatase activity
Parent terms: is a nucleoside triphosphate diphosphatase activity
Aspect: molecular function
Evidence codes: IBA biological aspect of ancestor; IEA electronic annotation

Genes annotated directly (2):
- A0A8I3MSK5: enables, IBA
- ITPA (inosine triphosphatase): enables, IEA; IBA
